anion transmembrane transport
Mus musculus, miEAA, miRPathDB GO Biological process mature

microRNAs (9):
mmu-miR-148b-3p, mmu-miR-152-3p, mmu-miR-1960, mmu-miR-1983, mmu-miR-1b-3p, mmu-miR-3097-5p, mmu-miR-412-3p, mmu-miR-471-3p, mmu-miR-582-5p
